Organism: Mus musculus
Source: miEAA, miRTarBase mature

microRNAs (1):
mmu-miR-181b-5p

microRNA set: NOTCH1
